# HIF1A (hypoxia inducible factor 1 subunit alpha)

Organism: Homo sapiens
Source: LncTarD

Positively regulated targets (6):
- LncIHAT: Triple-negative breast cancer, transcriptional regulation, tumor growth(+);cell survival(+); PMID 33380467
- MTA2TR: Pancreatic cancer, cell migration(+);cell invasion(+);; PMID 31410216
- GAPLINC (gastric adenocarcinoma associated, positive CD44 regulator, long intergenic non-coding RNA): Critical limb ischaemia, angiogenesis(+); Gastric cancer, transcriptional regulation, tumorigenesis(+);apoptosis process(-); PMID 31589383, 32185664
- H19 (H19 imprinted maternally expressed transcript): Cholangiocarcinoma, transcriptional regulation, cell proliferation(+);cell migration(+);cell invasion(+); PMID 32505707
- LINC00511 (long independently transcribed non-coding RNA 511): Colorectal cancer, transcriptional regulation, cell proliferation(+);apoptosis process(-); PMID 32092829
- UCA1 (urothelial cancer associated 1): Osteosarcoma, transcriptional regulation, cell growth(+);PTEN/AKT signaling pathway(+); PMID 29328452
